# monoatomic ion channel activity

Organism: Homo sapiens
Source: Harmonizome dataset GO Molecular Function Annotations 2023
Set type: molecular function
Association: gene-molecular function associations from curated gene annotations
Measurement: association by literature curation

Catalysis of facilitated diffusion of an ion (by an energy-independent process) by passage through a transmembrane aqueous pore or channel without evidence for a carrier-mediated mechanism. (Gene Ontology, GO_0005216)

Genes (38):
- ABCC9 (ATP binding cassette subfamily C member 9)
- ASIC3 (acid sensing ion channel subunit 3)
- ASIC4 (acid sensing ion channel subunit family member 4)
- CALHM1 (calcium homeostasis modulator 1)
- CALHM2 (calcium homeostasis modulator family member 2)
- CALHM3 (calcium homeostasis modulator 3)
- CALHM4 (calcium homeostasis modulator family member 4)
- CALHM5 (calcium homeostasis modulator family member 5)
- CALHM6 (calcium homeostasis modulator family member 6)
- CCT8L2 (chaperonin containing TCP1 subunit 8 like 2)
- CHRNA1 (cholinergic receptor nicotinic alpha 1 subunit)
- CHRNA7 (cholinergic receptor nicotinic alpha 7 subunit)
- CLU (clusterin)
- GRIN3B (glutamate ionotropic receptor NMDA type subunit 3B)
- KCNK3 (potassium two pore domain channel subfamily K member 3)
- LRRC8A (leucine rich repeat containing 8 VRAC subunit A)
- MCOLN1 (mucolipin TRP cation channel 1)
- MCUB (mitochondrial calcium uniporter dominant negative subunit beta)
- NALCN (sodium leak channel, non-selective)
- P2RX1 (purinergic receptor P2X 1)
- P2RX5 (purinergic receptor P2X 5)
- PIEZO1 (piezo type mechanosensitive ion channel component 1 (Er blood group))
- PIEZO2 (piezo type mechanosensitive ion channel component 2)
- PKD1 (polycystin 1, transient receptor potential channel interacting)
- PKD1L3 (polycystin 1 like 3, transient receptor potential channel interacting)
- PKD2 (polycystin 2, transient receptor potential cation channel)
- PKD2L1 (polycystin 2 like 1, transient receptor potential cation channel)
- SCNN1G (sodium channel epithelial 1 subunit gamma)
- TMEM120A (transmembrane protein 120A)
- TMEM120B (transmembrane protein 120B)
- TRPC1 (transient receptor potential cation channel subfamily C member 1)
- TRPC6 (transient receptor potential cation channel subfamily C member 6)
- TRPM3 (transient receptor potential cation channel subfamily M member 3)
- TRPM5 (transient receptor potential cation channel subfamily M member 5)
- TRPM6 (transient receptor potential cation channel subfamily M member 6)
- TRPV2 (transient receptor potential cation channel subfamily V member 2)
- TRPV4 (transient receptor potential cation channel subfamily V member 4)
- UNC80 (unc-80 subunit of NALCN channel complex)

Link: http://amigo.geneontology.org/amigo/term/GO:0005216
